GO term: protein-N-terminal glutamine amidohydrolase activity
Species: Homo sapiens
Database: Gene Ontology annotations
Description: Catalysis of the reaction: N-terminal L-glutaminyl-[protein] + H2O = N-terminal L-glutamyl-[protein] + NH4+. This reaction is the deamidation of an N-terminal glutamine residue of a protein.
Identifier: GO:0070773
Synonyms: NtQ-amidase activity
Parent terms: is a hydrolase activity, acting on carbon-nitrogen (but not peptide) bonds, in linear amides; is a catalytic activity, acting on a protein
Aspect: molecular function
Evidence codes: IBA biological aspect of ancestor; IEA electronic annotation; ISS sequence or structural similarity

Genes annotated directly (1):
- NTAQ1 (N-terminal glutamine amidase 1): enables, IEA; ISS; IBA
